Organism: Homo sapiens
Source: ENCORI (starBase), predicted sites supported by Argonaute CLIP-seq

Targets (1504):
PDE3B, TPPP, AGO1, SRGAP2, CGNL1, ZNF275, SLC6A15, ZC3HAV1, HK1, TRAPPC3, FSTL1, ITGB3, PRR14L, POLDIP3, MKLN1, CBX6, SLC41A1, GABPA, STC1, ZNF740, DICER1, BRI3BP, NFAT5, TMEM129, STARD4,
ZBTB33, PPP1R3D, KHSRP, SHB, DDX18, SLC25A1, ZMYM3, CASP2, CGN, SLC37A3, EAF1, TTF1, OAS3, PPP3CA, HEMK1, ANKRD52, DLD, HSPD1, FER, XIAP, SNTB2, MNT, MCAT, CHKB-CPT1B, NSD1,
PSPC1, ZNF318, RIMS2, THAP12, HYOU1, OVCA2, UBR1, KCTD10, NLGN4Y, INPP5F, RBM26, SMARCC1, MYCT1, SCAMP4, PRDM2, SSR1, GNA12, NFKB1, ANKIB1, OSBPL9, CTNNB1, RALGAPA1, MAP3K3, HPCAL1, WDR47,
SRSF2, C19orf47, RRAGD, TCF4, ZNF627, TMEM259, BNIP1, ZNF317, ID4, HMBOX1, PTPN1, STK39, USP31, DHX36, DVL3, KDM2B, PRKACB, BRAF, FBXO3, OTUD1, TFPI, HNRNPC, SNX10, OXSR1, CSNK1G3,
RAB31, NECTIN1, SLC44A1, GABRB2, MRPS27, ROCK1, CHP1, PDIK1L, ADA2, SDCBP, SMAD9, PSKH1, ARK2C, TGFBR1, MAP3K2, SRSF1, HACD3, CAV2, ENSA, CREM, ACTR2, FANCG, WEE1, LIN7C, SEC22C,
MAP3K12, GOLGA8A, TBC1D9, FERMT2, ACOT7, HSP90AA1, NPHP3, CAP1, ATP6V1A, QSER1, FBXO7, WDFY1, SLC22A9, CDC42, ERBB3, PTPN4, PLN, AP001267.5, NHSL3, IP6K2, ATG14, ATF7, NRIP1, FAM107A, GRK6,
MAT2A, ZNF146, GPATCH2L, LGI1, LANCL1, CDC50B, ELF1, KMT2C, CSK, FBXL5, ATG12, UBE2Z, AKT1S1, VPS45, R3HCC1L, RC3H2, HOOK1, ARAF, UHMK1, ARL6IP6, OSBPL8, NMD3, RPE, XPO6, WDR5,
KATNBL1, MGAT5, MPLKIP, PKP4, PISD, CHD2, NACC1, MIEF1, CITED2, AC011511.4, RAN, IFNAR1, ERH, AL139300.1, YLPM1, FHIP2A, EEIG1, FAM219A, SMARCB1, THBS1, OPN3, ATP5F1E, PAM, C8orf33, ZCCHC24,
FOXRED2, RNF38, GET3, DPH1, TNFSF15, KIF4A, PAPSS2, IL1RAP, RAF1, ARHGAP32, DLG4, MSRB3, TARBP2, SH3BP5, TBP, SRSF3, PBDC1, TENT5C, BTBD7, WBP11, ZFHX4, CDCP1, FHIP2B, LIPG, INPP5A,
UBR5, ADAR, TVP23B, PHLDA1, ATP2B4, PDCD7, GANAB, ARCN1, PDCD4, ZNF512B, SLC38A2, NIBAN1, AMER1, ARSD, NRXN1, SGPL1, TAF8, BAZ1B, NRP1, E2F8, CLOCK, UAP1L1, PTBP1, DHX33, FOXP1,
FOXN3, ZBED3, FAM91A1, BYSL, DTX4, PLXNA2, GNL3L, NEMP1, TEX2, SH3PXD2B, MTX3, FNIP1, GLS, MAPRE2, ADGRL2, UBE2Q1, KLF13, FOXO3, MYLIP, ASAP2, TSPAN9, GAS2L1, VAMP2, MPZ, MATR3,
TLE5, CUL4B, SFRP1, NONO, SLC2A13, MXD4, STARD13, HTATIP2, FGD6, PGD, TMEM123, GINS1, CDK6, DHX15, ABL2, SERF2, XPOT, ANXA2, FAM168A, NUDT21, SLC35F6, PMP22, TKT, NRP2, FNIP2,
TRA2B, IL6, WBP2, DDX5, LMAN1, PRKCSH, HIF1A, TTC7B, LRPPRC, RNF111, ADGRA3, NAP1L1, AP1S2, DNAJB1, PREPL, POGK, PRC1, PCDHB13, TNPO1, GIT2, KLHL5, PABPC4L, NEXMIF, PPIB, FURIN,
ARF6, HIPK3, SPRED1, SH3D19, TERF2, LASP1, TRIM14, INCENP, ARFIP1, LRRC59, TNS3, ADO, SLC25A36, MSL1, PI15, ABCC5, PHF20, REEP4, GAA, ZNF292, IKBKB, AP3D1, FKBP1A, MLEC, RBM25,
SHCBP1, MTERF4, SEPTIN2, VEGFA, DDX17, INO80D, SAMSN1, DDAH1, LOX, PTTG1IP, PDGFA, FERRY3, ARFGEF1, PTAR1, SRPK2, BCL7A, SNX3, SPTLC2, GTF2B, FAM222A, SCNM1, CREB3L2, PDZD11, UBE2J1, NPTN,
ASPH, ERC1, SPINT1, WIZ, IL24, LAPTM4B, DIAPH1, CSF1, SNX2, TNFRSF10B, SGK1, USP54, FNBP1L, MAPRE1, AL353795.4, KLF4, PKN2, MAB21L1, GIMAP6, RAB3D, NEDD9, RTN3, RAPGEF2, SEC62, C2orf69,
KCTD3, PHF6, NMT1, LPP, ZBTB21, KIF3B, MCFD2, PDXK, BCAT1, RBM5, EFNB2, SLC11A2, HMGCR, GCH1, PYGO2, IL6ST, ACP2, HECTD4, ZFC3H1, ARHGAP29, LUM, CHAMP1, PREX1, TMEFF1, SGK3,
MMRN1, SECISBP2, IGF2BP3, SMARCA4, AC132217.2, TGIF1, GLIPR1, BLCAP, MLLT11, PPP1R3C, ARHGAP21, TMEM70, KLF3, DTNA, GYS1, CFL2, H3-3B, DPF2, LAPTM5, MATCAP1, EZR, SAMD4B, IKZF4, RRBP1, RPAIN,
NECTIN2, PABPC1, ARL8B, NUAK1, MTHFD2, ENY2, NAA60, ZNF326, RNF141, KLHL15, SH3BGRL3, YIPF4, PSMA7, SUMO2, LYPD6, ERI1, STX12, TOB2, OAS2, PRP4K, WDR1, AC118553.2, CALD1, STK35, OXCT1,
CD2AP, YAP1, TMTC3, MINK1, SURF4, EDF1, RASA1, EGFR, PPP2R2A, FAM20B, AKT2, CPT1B, SMIM14, DHCR24, SPHK1, MAP4, FUBP1, MLLT3, DTD2, TNFAIP3, ZSCAN29, ZBTB38, ATP11C, KDELR2, IGF2,
TMEM14B, SLC16A6, MORN4, LUC7L3, TM2D2, HS3ST3B1, PEAK1, PLEKHB2, SLC16A1, PRNP, MYO1E, AK2, RCAN1, CTNND2, ABCE1, ASPN, PEMT, IFITM2, DYRK1A, MKNK2, DNPH1, RNF213, DNAL1, NELFCD, PFKFB2,
ZNF451, SEC63, GNAQ, ITGA5, PPP2R5A, SETD5, NRARP, GATAD2B, BPHL, ZBTB34, DNAJA3, KBTBD2, G6PD, BCL7B, PTPRK, TGFBR2, DPYSL5, HOXA3, CAVIN2, KIRREL1, CAPZA1, UBAP2L, DAAM1, EMP1, TRIM41,
VPS35, PIP4P1, SPRTN, NEIL2, NUDCD3, SLC67A2, CDK8, ALDH5A1, PPP1R15B, CNBP, KIF1C, CPD, MET, AMOTL1, TGFBR3, GPR158, VAMP1, ZBTB4, GRK2, DCP2, GAN, SORL1, FOXA1, ZNF213, DIRAS1,
KMT2E, RNGTT, EIF2S3, ARRDC3, FNDC3B, ZYX, ZNF571, SPART, NEK7, ZNFX1, FJX1, TBC1D15, TMEM109, AC024598.1, CXCR4, DYNLL1, CPS1, ZNF586, NCEH1, UBN1, PDCD10, LZTS2, QSOX1, PEX19, AC015813.2,
CAVIN1, IGFBP5, SLC35D1, PGK1, BTBD3, LARP4B, ITCH, SYT11, PTPRT, WBP1L, UTRN, GPD2, HPRT1, BDNF, ATF2, DAPK1, DIPK1A, ZNF512, PFN2, LDLR, TTLL12, TMOD3, PUM1, MYL12B, SH3GL1,
MEA1, SMAD3, DGCR2, SMARCAD1, ACSL3, TECPR2, IMPDH1, SERPINB8, SYBU, SRSF11, BAMBI, MEF2A, FAM120AOS, SF3B3, KSR2, ZBTB7B, SLC5A3, IRF2BP2, FNDC4, FOXN2, TLCD3A, MMP2, C6orf89, EFR3A, SH3BP5L,
COPZ1, FBXW2, ARPC1A, CACUL1, MEF2D, E2F3, USO1, TRMT61A, VHL, SLC7A2, SYNJ1, H3-5, KLHL31, MAPKAP1, ONECUT2, ZNF518A, CCL22, VMP1, H2BC4, ZNF792, MIMS2, CLN6, DLC1, ATXN2, HACD2,
UBE3C, TNS1, ARHGAP5, SLK, ARHGEF3, MCC, NCAM2, DCUN1D3, HNRNPUL2-BSCL2, SMCR8, CELSR2, ABHD2, ENPP4, SH3BGRL, ZNF148, AGPAT3, C3orf70, FOSL2, CNOT1, CA12, PBX1, RAB6A, TAGLN2, MAML3, ARF4,
CALM3, BTAF1, TBC1D9B, HADH, PTRHD1, ZMYM2, FKBP9, INSIG1, ATXN7L3, THAP5, AC046185.1, GNPNAT1, AC104452.1, RWDD2B, YWHAQ, CNPPD1, ALDH18A1, BCAP31, CAPN5, CNOT12, MSANTD3-TMEFF1, HSBP1, UBE2L6, PPM1G, RALGAPB,
EPM2AIP1, SOD1, NFATC3, PTPRJ, ANXA4, SNAP29, PPP2R2B, BMP1, EPN1, PSMG1, NECAP1, HMGN3, KMT5A, PIGT, TWF1, DCAF10, CERS2, GIT1, RPL23A, MIER1, PPME1, RORA, SAR1A, TIGAR, UNC50,
RAB11FIP1, SYF2, PICALM, TENT4B, B4GALT1, BRPF3, NOTCH2, ALG10B, ZNF264, UBE4A, AC019117.1, TMX3, MTPN, CCP110, STAT5B, FBXL20, SDC1, BAZ2A, GCLC, PHF11, SIRT3, WAC, SORBS3, PANK3, CALU,
JARID2, SLC39A14, TTPAL, CSNK2A1, DENND4C, ORC6, CNTNAP1, TWSG1, SRRM4, RFLNB, ZNF580, MED7, RCCD1, SAMD8, MGA, GLTP, PDE5A, NUP50, ABCA1, LCP1, PIM1, GPRC5B, CORO1B, HOXB9, SLC29A3,
HSP90B1, CALM2, HMGCS1, FNDC3A, PRKACA, AC253536.7, ZFP36L2, MAGI2, CRIM1, SDC4, SHOC2, TMEM14C, POU6F1, INIP, MTMR12, EIF4E, HPS3, TP53, RNF44, SLITRK5, PRR12, SMG7, GOLGA7, TAOK3, KIAA0040,
SLC7A6, ARFGEF2, SEMA3D, HNRNPA0, ATP6V1C1, EP400, DDX19A, EBAG9, NET1, ADPGK, ZNF24, EID1, KMT2A, CASK, NUB1, PDS5A, KLHL17, SCD, SLC46A3, PRMT2IP, SEH1L, SPTAN1, NCAM1, CD36, MFGE8,
LBH, LITAF, NOL4L, UBA6, NUCKS1, METTL9, ADCY2, ZNF680, ANKRD13A, ANKRD17, VMA21, ETS1, ACER2, ERLIN1, SOAT1, YPEL5, RNF167, MANBAL, CMPK1, ATXN1L, NR4A2, SRL, AK5, TM4SF1, NAMPT,
KLHL42, CSNK1G1, NBEA, FBN1, G3BP2, PAXBP1, OGT, E2F5, BCL2L2, TMED5, H1-10, SF3B4, CTDSP2, PSAT1, APLN, TRAPPC14, VAT1L, SLC2A12, CLCN5, EARS2, PCDHB9, AREL1, CDON, MAN1A1, OAT,
TWNK, PLEKHO2, SP2, DPYSL3, HNRNPA2B1, IPMK, RTF1, LYPD3, DAG1, AFDN, TUBB4A, HAND2, SF3B1, GALK2, NCOA3, RAB18, SH2D1B, SRI, AL121758.1, CAPNS1, COL5A2, SRXN1, CD93, RPL15, SNAI2,
PSMC4, ELOF1, BRWD1, TM9SF3, MRPL4, TULP3, FN1, ZNF263, CSNK1D, AMOT, SRC, MYLK, SEPTIN11, TRANK1, AXL, MARCKS, SP100, DBT, TXNRD1, SLC71A1, ANP32E, DCTN4, MTRNR2L3, TMEM68, CHL1,
SRF, ABCD3, SSX2IP, MED28, S100PBP, KXD1, PI4K2B, ZDHHC21, BSCL2, ARGLU1, AC012184.2, PDE4B, SLC31A1, KCNJ2, COIL, SYT1, SFXN1, PTMA, PDP2, PRKDC, PHLPP2, HP1BP3, CBL, MOBP, CORO1C,
AFF4, EEIG2, SCN2B, SLC39A9, ELN, CSRP1, MYADM, GNAI2, CYFIP2, CARD10, CCNDBP1, CNN3, ARF1, RPL17-C18orf32, LRR1, FCF1, GTF3C1, EIF6, CTNS, PNRC2, ZNF827, AC068831.6, SH3BGRL2, ZBTB6, APEX1,
MYCN, APOBEC3C, TP53INP2, APOLD1, THOC2, PPP1R12B, SLC25A25, STAU1, DBNL, ACADM, AQR, XRN2, CXXC1, LCOR, RNF14, EIF2AK1, HEATR5B, SOWAHC, CDC50A, DDT, HSPG2, SS18, MYO18A, TMED7, DNMBP,
SUSD6, CDK4, VAMP4, NOTCH3, HSP90AB1, HECA, ACOT8, MMD, SERP1, TIMP2, TBC1D5, TMX1, CCN1, HSPE1, MIER3, TMEM41A, ZEB2, MTHFD1, MKRN1, PAICS, TMX4, CDH5, MRTFA, AZIN1, FBXO22,
HINFP, RBM4, NUP188, NUCLEOLIN, NAV3, MAF, RCC1, HIC2, ZNF26, TNKS2, SAPCD2, TET3, RSF1, PIK3CG, FMNL2, ZFP36L1, CCL2, RHPN2, SRSF9, RAVER1, SMG1, ELMO1, ELF4, DLG3, PLEKHA1,
MINDY2, AP1G1, ACVR1, CACNG4, C18orf32, KLC1, METTL23, TDP2, PAFAH1B1, STAG2, PIK3C2A, TAF5L, DNAJC13, TIMP3, NANS, TOX, CERK, TGM2, AC093525.2, PALS1, IKZF2, FUBP3, FADS2, TAFAZZIN, CD164,
CPSF6, RAB5C, EED, LRIG1, PCTP, DYRK2, NCOA2, RGS4, CCDC88A, ZKSCAN8, KAT6A, RNF26, ZBTB7A, PIP4K2C, BEX4, CTTNBP2NL, PPM1F, PTPN14, HNRNPR, NR3C1, ZDHHC5, ASH1L, ANAPC13, CILK1, CABLES1,
HIPK2, CCPG1, ARFGAP1, AP2B1, LRRC57, MBNL3, CDC42BPB, SLC39A10, CENPX, SIGMAR1, ZNF805, SYNJ2, PDE7A, FRS2, SYNCRIP, SAP130, COL6A3, SLC8A1, ACTA2, SLC35B4, TNRC6B, RAB2B, KIF2A, ARPP19, YY1,
ZNF621, MXD1, PLK2, RICTOR, NDST1, TRIM44, SUZ12, CLDN12, RBM14-RBM4, ZNF140, HMGN1, CYB5R3, DCAF15, SLC17A7, AKAP11, UBXN2B, EIF4G2, HNRNPK, UNK, UBXN7, NGDN, OPCML, ADAM12, POLR2D, MED26,
TNRC6A, FBXO21, FANCD2, FAM168B, MAPK1, POP5, ALG2, ATP6V1B2, ZCCHC3, API5, RNF138, VAT1, CCDC6, PARD6B, MYO6, MECOM, ADAMTS5, BCLAF3, MAN2A2, SCRN1, TMEM209, SOS1, AMOTL2, CHSY1, KDM4A,
UQCC1, EMC1, VANGL1, ZFHX3, MAP1A, ACVR2B, BMPR1B, PRCP, MID1IP1, PIKFYVE, CHRNE, TRIP11, AURKA, IL1R1, MOV10, PIP5K1C, CHRAC1, PPP2R1B, ZMYND11, ILF2, MAP3K1, MAPK1IP1L, PIK3R1, WASF2, PKD2,
SMCO4, VASH1, WIPI2, ATP6V0C, SUDS3, MON2, ITGA2, ANXA1, DCLRE1B, GJA1, METTL2B, HSDL1, LIPH, SLC6A9, ZNF365, SMC4, OTUD5, ATP7B, JAG1, COMMD2, DDX3X, DCK, RAI1, GK5, UBC,
MYOCD, ADCK2, ELF3, SCAMP1, RNF220, BRWD3, KCTD2, PCBP2, TRPS1, HCAR1, GLOD4, RBL2, DYNLRB1, MAP4K3, PPP2R5E, PFDN1, SF3A1, EID2, FKBP8, ZNF217, TCF7L2, HIGD1A, ALDH9A1, PHTF2, MCAM,
CENPF, HOXB4, TMEM127, TNFRSF10D, PGRMC2, OSBP, KPNB1, SIK1, ADH5, EML4, PDE2A, RIMOC1, TPM3, STARD7, MAST3, AFF1, STC2, PRKD3, CAD, BCAM, RPS11, ARIH1, JUND, LRP1, JAK1,
EP300, EDEM1, BAK1, TPM4, MAPK3, ZXDB, LGALS8, KIF11, SMYD5, PDZD4, MUC3A, UBE2H, SULF1, ANP32B, CBX3, ARHGEF18, STX6, CDC42SE1, AMER2, LIMK2, CBX8, POGLUT3, HBP1, SLC44A2, PNP,
PNRC1, SHLD2, PHACTR2, ZMAT3, STRADA, ANPEP, CBX5, GNB4, TBX3, NHLRC3, ZNF207, SLC1A2, KLHL28, TMEM243, SRRM1, RSBN1L, FAM171A1, ZMYND8, MRTFB, PLP2, APH1B, BTG2, GSK3B, ANO7, ARPC3,
KIF5C, STXBP5, ZBTB10, BACE1, SEC61A1, RARG, BAG4, NAA15, NHERF1, CCND2, SPTBN1, CTTN, NECAP2, MED1, VEZF1, AP3M2, IFITM3, AMMECR1L, TRIM2, PXDN, ARF3, ROCK2, PLAGL2, FRK, ZNHIT6,
JTB, RFWD3, STK10, SNX27, GTF2E1, MAP3K9, RETSAT, ZNF281, TMEM183A, GOSR2, CAND1, PPP1R12A, IPO9, PWP1, PRKCA, PGAM1, CTDSPL2, PEA15, ZNF202, JCAD, ENAH, ARL5A, GJC1, VCAN, UBQLN1,
HAS3, FGFBP3, COMMD8, AHR, PAFAH1B2, TAF2, CLIC4, TFE3, PLEKHG2, TYW2, HNRNPU, BCL9L, C2CD5, G3BP1, CLTC, INPP5D, ELK4, SFXN5, DDX55, NICN1, HOXC11, PLEKHA6, FGD4, SUSD1, C9orf40,
GOLPH3, AFF3, ACTB, TMSB4X, IPO8, NEK6, MECP2, SWAP70, DNM3, ATP1A2, FAM3A, MGAT4A, PTGS1, HAT1, DOCK5, SLC16A3, CALM1, MPRIP, MEGF9, PRDM1, NR2C2, TRAK1, SLC35E1, PIGM, ZNF609,
PPIA, LRATD2, LARP4, RNF19A, GLCCI1, DUS4L-BCAP29, CAPRIN1, NECAB1, VPS37B, NAB1, CFLAR, CPNE8, DMPK, MPDU1, EIF4H, CCNE2, FOXK1, EBPL, TUB, IGFBP4, STXBP4, FRMD4A, PTPN3, CDC42BPA, LATS1,
AVL9, AAK1, CNOT8, CLCN3, PABPC3, SERPINB9, GNB1, SPATA20, PHAX, AP3S1, LMBR1, MAX, QKI, USP48, PXDC1, ZNF592, TRIM35, PDHA1, TIAM2, DIMT1, PHC3, ATP5F1A, ZNF597, SIKE1, TMCC1,
ASB8, ST6GALNAC3, DYNLT3, LETM1

microRNA: hsa-miR-1-3p
